# neuronal ceroid lipofuscinosis 11

Organism: Mus musculus
Source: Alliance of Genome Resources disease annotations
Evidence codes: IEA electronic annotation

A neuronal ceroid lipofuscinosis that is characterized by autosomal recessive inheritance with rapidly progressive visual loss due to retinal dystrophy, seizures, cerebellar ataxia, and cerebellar atrophy and has material basis in homozygous mutation in the GRN gene on chromosome 17q.

Associated genes (1):
- Grn (granulin): implicated via orthology, IEA based on GRN (Hsa)

Identifier: DOID:0110732
Synonyms: CLN11
Parent terms: is a autosomal recessive disease; is a neuronal ceroid lipofuscinosis
